Organism: Drosophila melanogaster
Source: Gene Ontology annotations
Aspect: biological process
Evidence codes: IBA biological aspect of ancestor

Genes annotated directly (1):
- Naglu (N-acetyl-alpha-glucosaminidase): involved in, IBA

Further genes annotated to more specific terms (8):
ttv oxt beta4GalT7 beta3GalTII sotv GlcAT-I Hsepi sfl

GO term: heparin proteoglycan metabolic process
The chemical reactions and pathways involving heparin proteoglycans, which consist of a core protein linked to a heparin glycosaminoglycan. The heparin chain is composed of the repeating disaccharide unit beta-(1,4)-N-acetyl-D-glucosamine-alpha-(1,4)-hexuronic acid, the former being either sulfated or deacetylated on its amino group as well as sulfated on one of its hydroxyl groups, and the latter being e a mixture of sulfated and nonsulfated D-glucuronic and L-iduronic acids. Heparin is similar to heparan sulfate but it contains more N-sulfate and O-sulfate groups. Heparin proteoglycans are stored selectively in the secretory granules of mammalian mast cells.
Identifier: GO:0030202
Synonyms: heparin metabolism
Parent terms: is a proteoglycan metabolic process
Child terms with annotated genes: heparin proteoglycan biosynthetic process (8)
